# alpha-amino-acid esterase activity

Organism: Sus scrofa
Source: Gene Ontology annotations
Aspect: molecular function
Evidence codes: IEA electronic annotation

Catalysis of the reaction: an alpha-amino acid ester + H2O = an alpha-amino acid + an alcohol.

Genes annotated directly (1):
- BPHL (biphenyl hydrolase like): enables, IEA

Identifier: GO:0047658
Synonyms: a-amino-acid esterase activity
Parent terms: is a carboxylic ester hydrolase activity
